Organism: Homo sapiens
Source: Harmonizome dataset GeneSigDB Published Gene Signatures
Set type: PubMedID
Association: gene-PubMedID associations by PubMedID of publication reporting gene signature
Measurement: association by data aggregation

Genes (20):
- MFAP5 (microfibril associated protein 5)
- NR4A2 (nuclear receptor subfamily 4 group A member 2)
- HSD3B2 (hydroxy-delta-5-steroid dehydrogenase, 3 beta- and steroid delta-isomerase 2)
- CCN3 (cellular communication network factor 3)
- GAS1 (growth arrest specific 1)
- LSP1 (lymphocyte specific protein 1)
- KCNQ1 (potassium voltage-gated channel subfamily Q member 1)
- FOSB (FosB proto-oncogene, AP-1 transcription factor subunit)
- RARRES2 (retinoic acid receptor responder 2)
- FBLN1 (fibulin 1)
- VSNL1 (visinin like 1)
- SPON1 (spondin 1)
- PDGFRA (platelet derived growth factor receptor alpha)
- IGFBP5 (insulin like growth factor binding protein 5)
- WNT4 (Wnt family member 4)
- ADH1B (alcohol dehydrogenase 1B (class I), beta polypeptide)
- CYP11B2 (cytochrome P450 family 11 subfamily B member 2)
- DCN (decorin)
- AADAC (arylacetamide deacetylase)
- C3 (complement C3)

Set: 17234769-Table2b
Study: PMID:17234769
Link: http://genesigdb.org/genesigdb/signaturedetail.jsp?signatureId=17234769-Table2b
